Cervical myelopathy
Homo sapiens, Human Phenotype Ontology gene annotations

A collection of pathologic conditions that result from progressive spinal cord dysfunction secondary to cord compression in the cervical spine.

Identifier: HP:0002318
Synonyms: Cervical spondylotic myelopathy; Degenerative cervical myelopathy
Parent terms: is a Myelopathy

Genes with this phenotype in their diseases (8):
- ARSB (arylsulfatase B): mucopolysaccharidosis type 6 (OMIM:253200)
- COL2A1 (collagen type II alpha 1 chain): spondyloepiphyseal dysplasia congenita (OMIM:183900)
- EXT1 (exostosin glycosyltransferase 1): Multiple osteochondromas (ORPHA:321, very rare); exostoses, multiple, type 1 (OMIM:133700)
- EXT2 (exostosin glycosyltransferase 2): Multiple osteochondromas (ORPHA:321, very rare); exostoses, multiple, type 2 (OMIM:133701)
- GALNS (galactosamine (N-acetyl)-6-sulfatase): mucopolysaccharidosis type 4A (OMIM:253000)
- GLB1 (galactosidase beta 1): mucopolysaccharidosis type 4B (OMIM:253010)
- NAXE (NAD(P)HX epimerase): encephalopathy, progressive, early-onset, with brain edema and/or leukoencephalopathy, 1 (OMIM:617186, 2/6)
- NMNAT1 (nicotinamide nucleotide adenylyltransferase 1): spondyloepiphyseal dysplasia, sensorineural hearing loss, impaired intellectual development, and leber congenital amaurosis (OMIM:619260, 1/3)
